Gene set: GOBP_HEAD_MORPHOGENESIS
Species: Homo sapiens
Database: MSigDB 2026.2.Hs, GO biological process
Description: head morphogenesis
Exact source: GO:0060323

Members (20):
- ANKRD11 (ankyrin repeat domain 11)
- ATP6AP2 (ATPase H+ transporting accessory protein 2)
- CLDN5 (claudin 5)
- CRISPLD1 (cysteine rich secretory protein LCCL domain containing 1)
- CRISPLD2 (cysteine rich secretory protein LCCL domain containing 2)
- EP300 (EP300 lysine acetyltransferase)
- MSX1 (msh homeobox 1)
- MYH3 (myosin heavy chain 3)
- NIPBL (NIPBL cohesin loading factor)
- PRICKLE1 (prickle planar cell polarity protein 1)
- PTPN11 (protein tyrosine phosphatase non-receptor type 11)
- RAB3GAP1 (RAB3 GTPase activating protein catalytic subunit 1)
- RRAS (RAS related)
- SKI (SKI proto-oncogene)
- SSBP3 (single stranded DNA binding protein 3)
- STRA6 (signaling receptor and transporter of retinol STRA6)
- TBX1 (T-box transcription factor 1)
- TGFB1 (transforming growth factor beta 1)
- TGFB2 (transforming growth factor beta 2)
- TGFB3 (transforming growth factor beta 3)
